Organism: Homo sapiens
Source: miEAA, miRPathDB WikiPathways mature

microRNAs (4):
- hsa-miR-138-5p
- hsa-miR-33a-5p
- hsa-miR-6757-5p
- hsa-miR-9-3p

microRNA set: Nuclear Receptors in Lipid Metabolism and Toxicity
